GO term: perineuronal net
Species: Rattus norvegicus
Database: Gene Ontology annotations
Description: A dense extracellular matrix (ECM) that forms around many neuronal cell bodies and dendrites late in development and is responsible for synaptic stabilization in the adult brain.
Identifier: GO:0072534
Synonyms: PNN
Parent terms: is a perisynaptic extracellular matrix
Aspect: cellular component
Evidence codes: IBA biological aspect of ancestor; IDA direct assay; IEA electronic annotation; ISO sequence orthology

Genes annotated directly (9):
- Bcan (brevican): is active in, IBA | located in, IDA PMID:16644727; IEA; ISO
- Hapln1 (hyaluronan and proteoglycan link protein 1): is active in, IBA
- Ncan (neurocan): is active in, IBA | located in, IDA PMID:16644727; IEA
- Hapln4 (hyaluronan and proteoglycan link protein 4): located in, ISO
- Vcan (versican): is active in, IBA | located in, IDA PMID:16644727; IEA
- Acan (aggrecan): is active in, IBA | located in, IDA PMID:18364019; IEA
- Hapln2 (hyaluronan and proteoglycan link protein 2): is active in, IBA
- Ptprz1 (protein tyrosine phosphatase, receptor type Z1): located in, IDA PMID:16644727; IEA; ISO
- Tnr (tenascin R): located in, ISO
